# sinoatrial node cell fate commitment

Organism: Sus scrofa
Source: Gene Ontology annotations
Aspect: biological process
Evidence codes: IEA electronic annotation

The commitment of cells to sinoatrial (SA) node cell fates and their capacity to differentiate into SA node cells. SA node cells are pacemaker cells that are found in the sinoatrial node.

Genes annotated directly (1):
- TBX18 (T-box transcription factor 18): involved in, IEA

Identifier: GO:0060930
Synonyms: SA node cell commitment; SAN cell commitment
Parent terms: is a cardiac pacemaker cell fate commitment; part of sinoatrial node cell differentiation
